# proteolysis

Organism: Saccharomyces cerevisiae S288C
Source: Gene Ontology annotations
Aspect: biological process
Evidence codes: IBA biological aspect of ancestor; IDA direct assay; IEA electronic annotation; IMP mutant phenotype; ISS sequence or structural similarity

The hydrolysis of proteins into smaller polypeptides and/or amino acids by cleavage of their peptide bonds.

Genes annotated directly (10):
- AAP1 (arginine/alanine aminopeptidase): involved in, IMP PMID:8100228; IEA; IBA
- APE4 (aspartyl aminopeptidase): involved in, IDA PMID:15606766; IEA; IBA
- ATG4 (cysteine protease ATG4): involved in, IMP PMID:11149920
- CYM1 (pitrilysin family metalloprotease): involved in, IMP PMID:25176146; IDA PMID:35997162; IEA
- ECM14 (putative metallocarboxypeptidase): involved in, ISS PMID:15606766
- MAS2 (mitochondrial-processing protease subunit alpha): involved in, IMP PMID:10942759; IEA
- NNK1 (protein kinase NNK1): involved in, IMP PMID:11595789
- PRD1 (metalloendopeptidase): involved in, IDA PMID:8307027; IMP PMID:8307027; IEA
- YGK3 (serine/threonine protein kinase YGK3): involved in, IMP PMID:10958669
- YOL057W (dipeptidyl-peptidase III): involved in, IEA; ISS PMID:18550518

Genes annotated directly: involved in, IEA (65):
GPI8, IMP1, YDR365W-B, YJR027W, YGR027W-B, MKC7, YDR210C-D, LAP2, ULP1, ULP2, PRB1, YMR050C, PIM1, MAP1, QCR2, YDR316W-B, RPN12, RRT12, KEX2, YLR035C-A, OMA1, YDR261C-D, YOR142W-B, YPR137C-B, AXL1,
LAP3, YPS1, YJR029W, YPS6, ATG42, YGR038C-B, YDR098C-B, YLR157C-B, YML039W, YPS7, YHR214C-B, OCT1, YBR012W-B, KEX1, YSP3, YNL054W-B, YNL284C-B, YPR158W-B, YOL103W-B, YPR158C-D, YML045W, YER138C, IMP2, AFG3, STE24,
YPL257W-B, YGR161C-D, YER160C, PRC1, MAP2, YBL005W-B, YLR227W-B, NMA111, YMR045C, ESP1, MAS1, BAR1, YTA12, YPS3, NAN1

Genes annotated directly: involved in, IEA; IBA (13):
STE23 YME1 APE3 PEP4 RIM13 DDI1 STE13 YDR415C TMA108 APE1 PFF1 APE2 DAP2

Genes annotated directly: involved in, IBA (5):
DUG1 YFR006W DUG2 MCA1 ICP55

Shown not to apply (1):
- ECM14 : involved in, IBA

Further genes annotated to more specific terms (21):
HO, PCP1, ENV11, SND2, ATG18, PBN1, ENV9, RBD2, DFG16, VPS41, ATP23, YPF1, ATG15, VMA1, ENV7, RIM20, PSD1, PSD2, UBX2, SSY5, RCE1

Identifier: GO:0006508
Synonyms: peptidolysis
Parent terms: is a protein metabolic process
Child terms with annotated genes: protein processing (41); membrane protein proteolysis (4)
